mmu-miR-124
Mus musculus, miRecords validated targets

Validated targets (16):
- Ptbp2 (polypyrimidine tract binding protein 2): PMID 17679093
- Sycp1 (synaptonemal complex protein 1): PMID 17679093
- Lamc1 (laminin, gamma 1): PMID 19663910
- Mtpn (myotrophin): PMID 15806104
- Fam177a (family with sequence similarity 177, member A): PMID 19663910
- Itgb1 (integrin beta 1 (fibronectin receptor beta)): PMID 18619591
- Ptpn12 (protein tyrosine phosphatase, non-receptor type 12): PMID 19663910
- Ctdsp1 (CTD small phosphatase 1): PMID 17403776
- Lmnb1 (lamin B1): PMID 19663910
- Dlx2 (distal-less homeobox 2): PMID 19287386
- mct1 (modifier of curly tail 1): PMID 21646425
- Ptbp1 (polypyrimidine tract binding protein 1): PMID 17679093; PMID 19663910
- Foxa2 (forkhead box A2): PMID 17462994
- Cdk6 (cyclin dependent kinase 6): PMID 18577219
- Sox9 (SRY (sex determining region Y)-box 9): PMID 19287386
- Lhx2 (LIM homeobox protein 2): PMID 21857657
